GO term: IMP cyclohydrolase activity
Species: Escherichia coli K-12
Database: Gene Ontology annotations
Description: Catalysis of the reaction: IMP + H2O = 5-formamido-1-(5-phosphoribosyl)imidazole-4-carboxamide.
Identifier: GO:0003937
Parent terms: is a cyclohydrolase activity
Aspect: molecular function
Evidence codes: EXP inferred from experiment; IBA biological aspect of ancestor; IEA electronic annotation

Genes annotated directly (1):
- purH (bifunctional AICAR transformylase/IMP cyclohydrolase): enables, EXP PMID:2687276; IEA; IBA
